Encephalopathy, Subacute Necrotizing, Infantile
Homo sapiens, Enrichr library DisGeNET

Set type: genes associated with a disease
Resource: https://www.disgenet.org

Genes (18):
BCS1L, COX10, COX15, ECHS1, FOXRED1, NDUFA10, NDUFA12, NDUFA2, NDUFA9, NDUFAF2, NDUFAF6, NDUFS3, NDUFS4, NDUFS7, NDUFS8, SDHA, SURF1, TACO1
